positive regulation of matrix metallopeptidase secretion (GO:1904466)
Mus musculus, miEAA, GO Annotations indirect mature

microRNAs (15):
mmu-miR-1b-5p, mmu-miR-466f-3p, mmu-let-7b-5p, mmu-let-7e-5p, mmu-miR-3097-5p, mmu-miR-425-5p, mmu-miR-203-3p, mmu-miR-182-5p, mmu-miR-466m-3p, mmu-miR-466p-3p, mmu-miR-466c-3p, mmu-miR-466o-3p, mmu-miR-466b-3p, mmu-miR-124-3p, mmu-miR-27a-3p
